# Attention Deficit Disorder

Organism: Homo sapiens
Source: Harmonizome dataset DisGeNET Gene-Disease Associations
Set type: disease
Association: gene-disease associations curated from genetic association studies
Measurement: genetic association by data aggregation from genome-wide association and other genetic association studies

Genes (782):
AARS1, ABCA4, ABCD1, ACACA, ACKR3, ACOXL, ACSL4, ACTL6B, ADAM12, ADAMTS2, ADCY2, ADD2, ADGRL3, ADIPOQ, ADM, ADNP, ADORA2A, ADRA1A, ADRA1B, ADRA2A, ADRA2B, ADRA2C, ADRB2, AGA, AGO1,
AGT, AGTR2, AK8, AKT1, ALB, ALDH2, ALG13, ALKBH8, AMH, AMPD1, AMPH, ANK3, ANKK1, AP3B2, APOE, APP, APRT, ARF1, ARHGEF6, ARHGEF7, ARID2, ARSD, ARTN, ARV1, ARVCF,
ARX, AS3MT, ASCC1, ASCC2, ASH1L, ASMT, ASPM, ASPNAT, ASTN2, ATM, ATP2C2, ATP6V1A, ATXN1, ATXN7, AUTS2, AVP, B4GALT2, BAG3, BAIAP2, BAZ1B, BCAR1, BCHE, BCL2L10, BCORL1, BCR,
BDNF, BHLHE40, BHMT, BMAL1, BMPR1A, BMS1, BPIFA2, BRCA2, BRINP1, BRS3, BRSK2, BTBD9, C12orf57, C4B, C9orf72, CACNA1A, CACNA1B, CACNA1C, CACNA1H, CACNB2, CACNG2, CADM1, CALY, CARTPT, CASP3,
CAT, CBS, CCHCR1, CCL11, CD38, CD40, CD79A, CDH11, CDH13, CDK20, CDK5, CDK5R1, CDKL5, CEP112, CEP85L, CES1, CFAP221, CFP, CHAF1B, CHD2, CHD7, CHPT1, CHRNA3, CHRNA4, CHRNA5,
CHRNA6, CHRNA7, CHRNB2, CHRNB3, CHRNB4, CIB1, CIC, CLCN4, CLEC19A, CLIP2, CLOCK, CLTA, CLTC, CNKSR2, CNNM2, CNR1, CNTFR, CNTN1, CNTN5, CNTN6, CNTNAP2, COA7, COL11A2, COL2A1, COMT,
CORO1A, CPLX1, CPLX2, CPT2, CRBN, CREBBP, CREM, CRKL, CRP, CRY1, CSE1L, CSF2, CSMD1, CSMD2, CSNK1D, CSNK2A1, CSRNP3, CTNND1, CXCR6, CYBC1, CYFIP1, CYFIP2, CYP2B6, CYP2D6, CYP2D7,
CYP3A4, CYP4F3, DAPK3, DBH, DCD, DCDC2, DCLK1, DDC, DDX3X, DEAF1, DGKH, DHCR7, DHDDS, DHTKD1, DIRAS2, DISC1, DLG2, DLG3, DLGAP1, DLX4, DMD, DNAAF4, DNAJC12, DNM1, DNMT3B,
DNTT, DOCK3, DPP10, DPP6, DRD1, DRD2, DRD3, DRD4, DRD5, DTNBP1, DYM, DYNC1H1, DYNC1I2, EAF2, EBPL, EDA, EDNRA, EEF1A2, EGF, EIF4EBP1, ELFN1, ELK3, ELN, EMP2, EPCAM,
EPHA5, EPHB1, ERBB2, F2R, FAAH, FADS1, FADS2, FAN1, FAS, FBXL16, FBXO33, FERMT3, FERRY3, FEZ1, FEZF1, FGD1, FGF12, FGF2, FHIT, FKBP5, FLI1, FLII, FLRT3, FMR1, FN1,
FOXP2, FRMPD4, FRRS1L, FTO, FTSJ1, GABRA1, GABRB2, GABRB3, GABRG2, GAD1, GAL, GALR1, GAST, GATA4, GCH1, GDI1, GFI1, GIT1, GJB2, GLUD1, GNAQ, GNAS, GNB5, GNE, GNPAT,
GP1BB, GPC6, GPER1, GPHN, GPR42, GPR50, GPRC5B, GRIA1, GRIA2, GRIA4, GRIK5, GRIN2A, GRIN2B, GRIN2D, GRM1, GRM5, GRM7, GRM8, GSK3B, GTF2I, GTF2IRD1, GUCY2C, GUCY2D, GYPA, HAMP,
HCFC1, HCN1, HCRT, HDAC4, HDAC5, HDAC8, HDC, HERC2, HFE, HGF, HIRA, HIVEP1, HK1, HLA-DMB, HLA-DRB1, HOXA2, HP, HPRT1, HRC, HRH3, HSPG2, HTR1A, HTR1B, HTR1D, HTR1E,
HTR2A, HTR2C, HTR3A, HTR4, HTR5A, HTR6, HTRA2, IFNG, IGF1, IGF2, IGFALS, IKBKG, IL10, IL16, IL1A, IL1B, IL1RAPL1, IL1RN, IL2, IL5, IL6, IMPACT, INS, INSRR, INTS8,
IPO11, IQSEC2, IRAK1BP1, ITGA1, ITGA11, ITGAE, ITIH3, ITM2B, ITPA, ITPR3, JMJD1C, JRK, KALRN, KCNA2, KCNB1, KCNC1, KCNH3, KCNIP1, KCNIP4, KCNJ11, KCNJ5, KCNJ6, KIDINS220, KIF11, KIF14,
KIF5B, KIF7, KLK3, KMT2A, KRAS, KRT7, KYAT1, KYAT3, LAIR1, LAMA1, LAMB2, LAMC2, LGALS3, LGI1, LHCGR, LIG4, LIMK1, LIN7A, LMAN2L, LMNA, LMX1B, LOC102723407, LOC102724971, LOC105379528, LPAR2,
LRP5, LRP6, LRRC7, LXN, MAGED2, MAGEL2, MAN2A2, MANBA, MAOA, MAOB, MAP1B, MAPK1, MARK1, MBOAT7, MC4R, MCTP2, MECP2, MED12, MED13, MED13L, MEF2C, MFAP1, MFGE8, MICALL2, MID2,
MIP, MITF, MKRN3, MLH1, MLH3, MLIP, MLXIPL, MNT, MOBP, MOG, MPP2, MSH2, MSH6, MSMB, MT-CO1, MT-CO2, MT-CO3, MT-ND1, MT-ND4, MT-ND5, MT-ND6, MTA2, MTFMT, MTHFD1, MTHFR,
MTNR1A, MTR, MUCL3, MXD1, MYO5B, MYT1, NANS, NBN, NCAM1, NCAN, NDN, NDP, NDRG2, NDUFAF2, NECAP1, NET1, NF1, NFKB1, NGF, NGFR, NIPBL, NISCH, NLGN1, NOP56, NOS1,
NPAP1, NPNT, NPSR1, NPY, NR0B1, NR3C1, NR3C2, NR4A2, NRG3, NRP1, NRP2, NRSN1, NRXN1, NSD1, NSUN2, NT5C, NT5C2, NTF3, NTM, NTPCR, NTRK1, NTRK2, NTRK3, NUAK1, NUCLEOLIN,
NUDT3, NUFIP2, NUS1, OCRL, OPHN1, OPN1SW, OPRM1, OSR1, OTP, OXER1, OXTR, P4HTM, PADI1, PAH, PAK3, PALS2, PANK2, PARK7, PARS2, PC, PCGF2, PCNT, PDE10A, PDE2A, PDE4A,
PDE4D, PDLIM1, PDLIM7, PER1, PER2, PEX2, PFN1, PHIP, PHLDA2, PI4K2B, PIDD1, PIEZO2, PIK3CA, PIK3CB, PIK3CD, PIK3CG, PIWIL4, PKMYT1, PLA1A, PMCH, PMS1, PMS2, POLG, POLR1H, POLR3A,
POMC, PON1, PPIA, PPM1D, PPP1R1B, PPP3CA, PRKCB, PRKCD, PRKCG, PRKG1, PRKN, PRNP, PROC, PRPF6, PRTG, PRXL2C, PSD, PSG5, PSMD14, PSPH, PSPN, PTCHD1, PTEN, PTGDS, PTH,
PTPRC, PTPRD, PTPRF, PTPRG, PTPRN2, PUF60, RAB39B, RAB3A, RAB40B, RAD21, RAI1, RARA, RASGRP1, RBFOX1, RBM12, RBM45, REG1A, RELN, REM1, RERE, RFC1, RFC2, RIDA, RNF122, RPS20,
RPS6KA3, RREB1, RRS1, RSRC1, RXRG, S100B, SATB2, SCAPER, SCD, SCLY, SCN3A, SCN8A, SCT, SDHA, SDHD, SEC23IP, SEC24C, SELENBP1, SEMA3E, SEMA4A, SEMA6D, SERPINA1, SERPINF2, SETBP1, SETD5,
SFTA2, SH2B1, SH2B2, SH3KBP1, SHANK2, SHANK3, SHBG, SIM1, SIN3A, SKI, SLC12A6, SLC13A5, SLC16A1, SLC18A2, SLC1A2, SLC1A3, SLC2A1, SLC2A3, SLC30A10, SLC39A13, SLC39A8, SLC4A10, SLC5A4, SLC6A1, SLC6A2,
SLC6A3, SLC6A4, SLC6A8, SLC6A9, SLC9A6, SLC9A7, SLC9A9, SLITRK1, SMC1A, SMC3, SMN1, SMN2, SMPD1, SMS, SMUG1, SNAP25, SNCA, SNORC, SNRPN, SOD1, SORCS2, SORCS3, SOX5, SPAG16, SPG7,
SPN, SPOCK3, SPRED1, SRPX2, SRY, SST, SSTR4, ST3GAL3, STAT6, STATH, STEEP1, STS, STT3A, STUB1, STX1A, STXBP1, STXBP3, SULT2A1, SYN3, SYNE1, SYNGAP1, SYNJ1, SYNM, SYP, SYT1,
SYT2, SZT2, TACR1, TAL1, TAX1BP3, TBC1D24, TBL2, TBX1, TCF20, TCF4, TENM4, TERF1, TGFBR2, TGM5, TH, THBS3, THEM4, THRA, THRB, THRSP, TIMM8A, TLK2, TMEM47, TNR, TPH1,
TPH2, TPO, TPSG1, TRAK1, TRAPPC14, TRH, TRIM25, TRIM26, TRIM31, TRIM32, TRIO, TRIT1, TSC1, TSC2, TSHZ1, TSPAN31, TSPAN7, TSPAN8, TTC12, TUBB2B, TWIST1, TXN, UBA5, UBE3A, UFD1,
UPF3B, USO1, USP27X, USP9X, VAMP2, VDR, VEGFA, VIPR2, VPS13A, VPS13B, VWA8, WAC, WASF1, WASF2, WASF3, WDPCP, WWOX, XKR4, YWHAG, ZBBX, ZCCHC4, ZDHHC9, ZFPM2, ZGPAT, ZMYM2,
ZNF292, ZNF41, ZNF544, ZNF615, ZNF711, ZNF804A, ZNF81

Link: https://www.disgenet.org/browser/0/1/0/C1263846
